cranial nerve IX
Danio rerio, Alliance of Genome Resources curated wild-type expression

Cranial nerve that innervates gill muscles.  Sometimes called a branchiomeric nerve because it innervates derivatives of the branchial arches.  The root is typically found at rhombomere 6.  This nerve contains sensory axons that carry both somatic and visceral sensory information as well as motor axons from branchiomotor neurons.

Identifier: ZFA:0000668
Synonyms: CN-IX; glossopharyngeal nerve; nervus glossopharyngeus
Parent terms: is a cranial nerve; part of gustatory system
Aspect: zebrafish anatomy

Genes expressed here (7):
- tubb5 (tubulin, beta 5): (Larval:Protruding-mouth, RNA in situ) PMID:24089481
- isl1a (ISL LIM homeobox 1a): (Hatching:Long-pec, RNA in situ) PMID:19244509; (Pharyngula:Prim-25, RNA in situ) PMID:19244509
- urp1 (urotensin-related peptide 1): (Adult, RNA in situ) PMID:25781313
- ncam1a (neural cell adhesion molecule 1a): (Pharyngula:Prim-25, immunohistochemistry) PMID:21890892
- ncam1b (neural cell adhesion molecule 1b): (Pharyngula:Prim-25, immunohistochemistry) PMID:21890892
- phox2bb (paired like homeobox 2Bb): (Adult, RNA in situ) PMID:22473338
- pcsk1nl (proprotein convertase subtilisin/kexin type 1 inhibitor, like): (Larval:Day 5, RNA in situ) PMID:18948394; (Larval:Protruding-mouth, RNA in situ) PMID:18948394
